GO term: 11-cis-retinol dehydrogenase (NADP+) activity
Species: Homo sapiens
Database: Gene Ontology annotations
Description: Catalysis of the reaction: 11-cis-retinol + NADP+ = 11-cis-retinal + NADPH + H+.
Identifier: GO:0102354
Parent terms: is a alcohol dehydrogenase (NADP+) activity
Aspect: molecular function
Evidence codes: EXP inferred from experiment; IEA electronic annotation; ISS sequence or structural similarity

Genes annotated directly (3):
- RDH11 (retinol dehydrogenase 11): enables, EXP PMID:12036956; EXP PMID:12226107; IEA
- RDH12 (retinol dehydrogenase 12): enables, EXP PMID:12226107; EXP PMID:15865448; IEA
- RDH14 (retinol dehydrogenase 14): enables, ISS; IEA
